ADCY4 (Homo sapiens): relations recorded in MSigDB transcription factor motif sets

ADCY4 has its expression controlled by EBF2; ETS1; ETS2; MAZ; REPIN1; SPI1.